# Mass Lesion Of Brain

Organism: Homo sapiens
Source: Harmonizome dataset DisGeNET Gene-Disease Associations
Set type: disease
Association: gene-disease associations curated from genetic association studies
Measurement: genetic association by data aggregation from genome-wide association and other genetic association studies

Genes (7):
BDNF, PPT1, ASPM, VRK1, DCX, HTT, GRIA1

Link: https://www.disgenet.org/browser/0/1/0/C0742078
